HS 294T
Homo sapiens, Harmonizome dataset Klijn et al., Nat. Biotechnol., 2015 Cell Line Gene Expression Profiles

Human melanoma cell line. (BRENDA Tissue and Enzyme Source Ontology, BTO_0003467)

Set type: cell line
Association: gene-cell line associations by differential expression of gene across cell lines
Measurement: gene expression by RNA-seq

High expression (471):
DGCR11, ESS2, NGFR, FANCB, AGK, HIRA, CDC45, UFD1, MRPL40, TRMT2A, TXNRD2, LOC100289097, RBL1, DAG1, FHDC1, RANBP1, SCUBE3, POFUT1, URB1, ZDHHC8, LARP4, COL5A3, THAP7, POGLUT2, MIR1825,
CKAP2L, UBE3C, ATG101, MRAP, DGCR8, CADM4, LUZP6, MTPN, DGCR2, LOXL3, THAP7-AS1, MED15, UTP20, TMPRSS5, LZTR1, DGCR6L, TRPV4, SNAP29, SEMA3B, OLFML2A, RCN3, DONSON, ABCF2, KRABD4, AP1M1,
TMEM158, UBE2G2, ZNF812P, POFUT2, PI4KA, NOL6, CCDC15, LINC01311, WDR4, GPAT3, RINT1, B3GLCT, MIR1306, HTRA2, BIRC2, CD59, TRAF1, CRKL, BST1, YKT6, STMP1, TNFRSF12A, KATNAL1, TCAF2, CALD1,
ADARB1, OPN1SW, SHROOM2, HIVEP3, CSRP2, SUV39H1, STAB2, MOSMO, GNB1L, CHPF2, WDFY2, GPR180, KCTD5, GOSR2, SERPINE2, C12orf75, PRNP, KLHL21, COL9A3, TEX30, PLP2, MIR1181, L1CAM, SSC5D, SMTN,
ECT2L, IKBIP, GALNT2, DYNLT3, TSR1, ITGA5, LTN1, PLAUR, PSMC3IP, KRR1, RUNX1, IFT56, MIR671, PLOD3, VMA21, NES, NCLN, ACP5, TOP3A, PMP22, STARD13, TANGO2, CALU, C22orf39, RCAN1,
SETD4, USP16, PIGA, ADAMTS4, MICAL3, TIMM8A, RASSF8, OSBPL3, LRWD1, MCM3AP, CIT, TMEM115, PKMYT1, COL16A1, ZNF595, BCAP29, RTL10, NUP58, CDC37, SPRY2, TNC, NT5DC3, TRAPPC10, PRKAG1, SH3PXD2A,
RASSF1, LOC100287944, P3H4, ZNF783, CHPF, INMT-MINDY4, NOM1, TEKTIP1, CSPG4, PLXNB3, BIVM, WDR46, COL4A2, CLTCL1, MMP14, EXT2, FASTK, PODXL, GMPPB, SCML1, SYNJ1, CHN1, RER1, PPFIBP1, RHEB,
SLC26A6, TSSK2, PICALM, TEDC2, COL6A2, EIF2B1, SHQ1, LYPD1, SPATA13, TELO2, BAIAP2L2, COL6A1, NRP2, CAPS, MIR3618, MFSD12, BECN1, GLIPR1, SCARF2, SENP3, ADAM19, CYREN, SLC37A2, TFPT, FTSJ1,
KRABD3, GABPA, ZNF385A, RTEL1, CYB561D2, HSBP1, MINDY4, ANLN, KCTD10, GPR39, ST3GAL4, SKA3, SLC4A3, CHST6, MCAM, PCDH12, S100A3, PDIA4, SLC25A1, RLIG1, ABL2, THBS1, IFFO2, SPOCD1, DUSP10,
BACH1, KRT10, CRISPLD2, HMG20B, UGGT1, B4GALT6, ZNF74, NDEL1, STIMATE, FTSJ3, MYBBP1A, MYDGF, SRR, PSME3, ROCK2, SNORD12B, LIF, RECQL, LRRC59, EIF6, TCHP, P2RX6, MYL9, NDUFB2-AS1, HSPA13,
ARIH2OS, ADCK2, OSBPL6, ACTA1, VKORC1L1, MAD1L1, CSTF2, NRIP1, MOSPD2, SCG5, COLGALT1, CENPE, NOMO3, SLC35B4, POTEF, CYB5R2, ZNF598, DGCR6, WNT9A, SRGAP2, SPRYD7, MOK, PHC1, CORO1C, FBXL9P,
TSC2, EXO1, RFC3, TMTC2, BTG3, DSN1, DNAPTP3, MIA-RAB4B, LRRC17, FAM20A, AQP1, OTUD4, PWP2, SNAPC1, LOC728715, LINC00987, TRPV2, PRKCSH, IL11, PDGFA, FARSA, GLB1L, TNFSF9, UTP14A, MPZ,
RNF34, EOLA2, PMEPA1, CTSK, KIF4A, LRRFIP2, CNP, KCNAB3, CREB3L2, GCNT7, ATRIP, EFCAB10, CHST3, ZNF697, NIP7, GAL3ST4, ATAD3B, CNTD1, SLC5A3, ANKH, SLC10A3, LOXL2, AFG2A, PTPN12, GOLGA3,
IMPDH1, CD68, CDK5, HEATR1, INPP5F, LOC100507156, JOSD2, SACS, DIS3, SCO1, SH2B3, RIC8B, ZYX, APPL2, FRMD5, FKBP10, CEMIP2, OSBPL8, C19orf53, SLC19A1, USP53, KLF7, FRMD4A, MUL1, TUBA1C,
TMED7-TICAM2, PAQR3, DPM1, COL11A2, LCTL, NF2, UBA6, PRSS23, SDC3, AMZ1, SGO2, NPR2, CRIM1, ANKRD28, TMEM209, RASA3, PPP1R12A, TICAM2, CEP41, WNK4, HCCS, RPGR, SMPD1, SCAMP3, LPCAT2,
DLGAP4, SSR2, TGOLN2, SLC4A7, TVP23B, UBASH3B, COL7A1, MBNL2, ABCB9, PPT2, RRP12, MORC3, EDEM3, HJURP, SYNM, CALR, IQGAP3, STPG4, LMNA, STIMATE-MUSTN1, TOR1AIP2, SNTB2, TOR1AIP1, PPT2-EGFL8, STIM2,
ZBED11, MRPL36, UBE2N, TRAM2, LAMP2, RXYLT1, GALNT11, CCN2, PYROXD1, EIF2AK4, SLC30A6, THBS2, ELOF1, EIF3G, ZNF649, NUP155, RB1, IFNGR2, PURB, AP1S2, GNL3L, CENPI, TCF19, LOC100652925, PVR,
MTCL2, ADCY3, MTG2, RIPK1, SLC35H1, ITGB8, EXOSC4, CNN1, SNORD12, STAG3, RRP36, ERCC6L, AMD1, ANKRD10-IT1, ARHGEF40, GEMIN6, GNRH2, ABCA1, TMED7, ZNF614, NIBAN1, IRS2, KIAA1549L, NUB1, MOGS,
PRKAR2B, MANF, RPS6KA3, PAK1IP1, DAPK3, VMA12, FMNL3, SNORA71C, LOC100507547, KIF14, MVB12A, TMEM50B, FAM86DP, PLOD1, BPNT2, BACE2, DCBLD2, PLAT, BICD1, ZNF800, EMILIN1

Low expression (641):
BCKDHB, ECPAS, GRIK5, CHD5, NAP1L4, REPS1, ANP32AP1, ARMH1, CDNF, GMDS-DT, KCNJ13, RPS15AP10, SAXO4, SLC10A5, RBM4, RPPH1, TTC28-AS1, ARID4A, MTHFR, MIR570, CDKN1C, HERC2P10, MT-TV, SBK1, FRA10AC1,
PGD, SLC35E2A, WWOX, GPR35, ZMAT2, ANKHD1-EIF4EBP3, PHOX2A, NUDT12, ANKHD1, VWA5B2, SLC22A20P, LOC100289361, BEGAIN, CCDC87, EIF4EBP3, H2BC13, SPATA24, UBXN2B, RMND5B, TTLL13, LOC100506476, TAS2R68P, ERG28, LRRC27, C1orf50,
SLC35E2B, LOC400927, SEMA4D, ERCC8, CIMAP2, CBY1, PROB1, TRAPPC6A, SNORD59B, ATP11A, DLX4, PPM1B, ZDHHC11B, MRPL42P5, MT-TF, LINC00471, CPEB3, ZSWIM9, PTP4A3, PPP2R2D, NRSN2-AS1, SYCE1L, NDUFA3, LOC100507258, RSPO1,
GOLPH3L, SKP1P2, FBXO36, TSC1, ANP32CP, FLJ44635, FDFT1, ASMTL-AS1, APOBR, AUH, PLPBP, ASB7, COX7C, EXD3, RBM27, PCBD2, H4C16, DNAI4, BRD3, ZXDA, DCAF11, FAM86C2P, SDHAP2, ADPRHL1, ENDOV,
FOXP1, PIPOX, APLP2, CNOT8, PDCL3P4, ABLIM2, NAPB, KAT8, LOC341056, RUFY1, ARID3C, ID2-AS1, ZNF48, PBLD, SNAI3, CATSPERG, ASCC1, H2BC17, SREBF2, ZNF554, MUC4, BCL2L11, NIPSNAP1, ARIH1, ALDH8A1,
MEIG1, LAGE3P1, CHST7, HSP90AB2P, COX6C, CNOT6, H2BC18, RORA, WDR31, CES3, ZSCAN31, CMA1, BABAM2, GRID2IP, E2F5, HMGCL, DCAF5, RTN3, TLK1, H2AC12, ZNF713, AMY2B, WBP2, LTC4S, RSF1,
TBCA, EFNA2, ADAMTS13, MTAP, KATNIP, CATSPER3, SIRT5, ARL17A, NUDT7, MIR570HG, AK9, CFL1P1, CIPC, UBE2D2, TRPT1, NDUFB1, CEBPA, C10orf95, MTRNR2L2, C11orf65, RAB37, ATXN3, PRDX5, ZFP62, NOXA1,
LOC554206, SPOCK2, NADSYN1, NAA60, LOC100294341, FBXO34, GDPGP1, ZNF346, RAPGEF1, ZCWPW1, DIPK1B, EIF3J-DT, ATP5PD, H2AC15, BCL7A, LOC100505870, AFMID, LRRC70, LOC100130987, SPATA6L, PIK3IP1, NPR3, FAM86C1P, SIN3A, ACKR2,
RABGAP1, TEX14, NIPSNAP3B, SRP54-AS1, MAPK3, CPLX1, ANKRD19P, HINFP, CHMP1B, C11orf71, MEF2B, GSTZ1, EPHA10, UQCRC2, MICU1, RALGPS1, SLC29A3, CDS2, SVBP, PPP1R26-AS1, RNPC3, FTX, TMEM141, RNF44, GLTPD2,
HMG20A, CLN3, C10orf95-AS1, WDR59, DNAI7, FER1L5, IP6K2, PIP4P1, CLUHP3, LOC100131347, TOP6BL, KRABD5, FLJ37035, C8orf44, CACUL1, ACAD8, STK35, BBS1, HIGD2A, SPATA7, CHAD, ANO9, IQCN, BABAM2-AS1, ZFAND6,
KDM3B, AK8, CDH23, PNRC1, IL11RA, SYT7, CRY2, SPACA9, MRPL11, MPST, RPL30, WAS, STRN3, LARP1, CCDC121, ORC4, MTMR3, PRKD2, CD79A, SNORA20, TMEM74B, PACS2, TP53I11, ATXN7L3B, RBKS,
DENND2D, HINT2, DNAJC27-AS1, ALDH3B2, COX5A, BPHL, HINT1, STKLD1, LMBRD1, LOC100506248, HOMEZ, PTGR2, PCP2, LOC100506753, BTNL9, EAPP, TST, H2AC17, UQCRB, MED7, PHF21A, ANP32A, ZNF680, DENND6B, CETN3,
STX17, RRM2, RHOU, CAMLG, LOC100288778, CARF, TSLIG2, PALM, AKAP8L, TNNC1, H2BC7, CHP1, MIR423, NLN, RFX7, CARS1, DHCR7, LOC100653137, C2orf68, SLC25A41, ZSCAN32, ZNF436, TBC1D22B, PRKRA, AKR1A1,
ZBED3-AS1, C1orf162, PEX2, ZHX1, HMGN3, ZSCAN2, LOC729088, CYB5R5, NTPCR, ZBTB42, GOT1, CHN2, LOC100129534, TLE5, MIR1282, PEX11B, UQCRBP1, PSMF1, ZMYND15, ZNF189, FBXL19-AS1, RNF5P1, SDHAF4, CISH, MIR3654,
THYN1, SGF29, H2BC6, TOB2, IDH1-AS1, RPS29, HSDL2-AS1, LOC100507217, BGLAP, RUSC1-AS1, PTAFR, PAIP2, CPNE1, AP4S1, PALD1, ZFP90, RPP25L, PARD6A, NRARP, TNFSF10, USP3, SIDT1, ZNF688, NPPA-AS1, DHRS1,
STX18-AS1, RAD51B, RMRP, CAMSAP3, ZBTB7B, NR4A2, MAML1, SLC48A1, TOLLIP-DT, FBXO15, ANAPC16, GPAT2, PWWP2B, TOB1-AS1, BCL2L2-PABPN1, CEACAM19, PABPN1, NBR2, SYT12, CACNA1G, DBP, LOC100288798, RIDA, DNMT3A, KDM8,
CWC27, SLC12A6, MYC, FIG4, AKAP3, PPIP5K1, DORIP1, CLK4, CACFD1, NCOA2, RNF181, LOC100505549, LOC728323, GJA9, GLIPR1L1, MAT2B, PPP2R5C, HDAC3, RTF1, ACVR2B-AS1, MGC15705, PIAS1, SPATA32, RPRD2, CASZ1,
RNF10, GPLD1, STARD10, H2BC20P, LOC728752, NUDCD2, OBSCN, ZER1, OSBPL2, CA12, ERFE, MOAP1, ENSA, LOC390937, PHYKPL, MSMO1, ZNF362, GANC, ATP8B5P, TEX9, RPS23, CUEDC2, PHF12, ATP1A3, ZCCHC3,
ZBTB22, MBTD1, CCDC102B, NPIPB11, TLR9, MRPS9, PKN3, OSBP, GNAS, MIP, MPL, RABL2A, NUDT14, LOC100128908, DIS3L, JAG2, C20orf96, ZNF250, FANCF, LINC00174, FRAT2, CA14, PPP3CA-DT, KANSL1, SCAND2P,
PCCB, EFCAB12, ARAP2, PKLR, RPS17, ZXDB, ZSCAN30, CLCN6, RPS14, ZBED3, DLG5-AS1, MUC20, LOC644762, SAP30L, LRRC75A, EFNA3, ZNF165, ZNF174, UPK3BL1, CCDC146, TMEM150C, BRD3OS, MCCC1, TMEM25, CALML4,
CFAP68, PTK6, TPK1, TMEM53, TMEM240, PGAP2, VDAC2, CCNK, SNX15, CHD2, PTOV1-AS1, UCP3, ZNF627, PPP1R21, COX7B, BLOC1S3, PEX13, ABCC6, NIPSNAP3A, KLHDC2, MBIP, CATSPER2P1, USP30, ADCY5, KGD4,
PRUNE1, CFAP43, KCNQ1, TRAPPC13, CBLN3, ZNF251, MRPL22, LOC100507670, CDKL3, SLC4A9, SCAF4, LOC100288846, PYM1, CRABP2, TBX10, XRRA1, LOC100508782, NFRKB, LOC100506127, ALDH5A1, HMGN3-AS1, MARCHF5, MINDY1, FAM204A, TMC4,
ATP5MG, LAMB2P1, H2BC4, SENP8, RALGDS, MZT2B, COMMD3, BCKDHA, HEBP2, SOWAHD, MARK4, CLYBL, WDR25, POLR2M, ATP5ME, TSKU, UBOX5-AS1, ERMAP, ZNF397, ATP5IF1, SPATA9, ZNF821, SERF2, TP53BP1, ARHGEF16,
MIR641, YY1, STAU2, ZNF687, DNAL4, FGD3, RARRES1, ZNF2, RBM14-RBM4, KIAA1958, EMSY, LOC100129484, ABCC1, SLC25A23, RABL2B, TSPYL1, LOC100508329, UIMC1, HADHA, RNF139, MGARP, FAHD2CP, RDH11, YTHDC2, NR6A1,
ABCA3, PAPOLG, PARS2, ZNF487, FAU, RNF146, LOC100506276, TMEM219, LOC283038, ZNF117, FBXL16, COG4, TERF2, PNLDC1, NDUFB4, KCTD21, KYAT3, ZSCAN29, CLK3, MGAT3, ABCB7, KMT5B, NFIL3, SLC38A1, NPDC1,
LOC100507656, FBXW4, SERINC4, TRIM66, PPP1R26, KIF9-AS1, ZFYVE26, MACROH2A1, ISCA2, MIR3198-2, LRRC8B, ATP6V1G2, SLC29A2, FDPS, ARRDC3-AS1, CCDC6
